Organism: Caenorhabditis elegans
Source: Alliance of Genome Resources disease annotations
Evidence codes: IEA electronic annotation

Associated genes (17):
- mpk-1 (Mitogen-activated protein kinase mpk-1): implicated via orthology, IEA based on Mapk1 (Rno), Mapk3 (Rno)
- ace-4 (Carboxylic ester hydrolase): implicated via orthology, IEA based on ACHE (Hsa)
- ced-3 (Cell death protein 3 subunit p17): marker via orthology, IEA based on Casp3 (Rno)
- aco-1 (Cytoplasmic aconitate hydratase): marker via orthology, IEA based on Ireb2 (Rno)
- cest-2.3 (Carboxylesterase type B domain-containing protein): implicated via orthology, IEA based on ACHE (Hsa)
- tph-1 (Biopterin-dependent aromatic amino acid hydroxylase family profile domain-containing protein): marker via orthology, IEA based on Tph2 (Rno)
- age-1 (Phosphatidylinositol 3-kinase age-1): marker via orthology, IEA based on Pik3cb (Rno)
- apl-1 (Amyloid-beta-like protein): marker via orthology, IEA based on APP (Hsa), App (Rno)
- tol-1 (TIR domain-containing protein): marker via orthology, IEA based on Tlr4 (Rno)
- ser-4 (G-protein coupled receptors family 1 profile domain-containing protein): marker via orthology, IEA based on Htr1a (Rno)
- ace-3 (Carboxylic ester hydrolase): implicated via orthology, IEA based on ACHE (Hsa)
- hmg-1.2 (High mobility group protein 1.2): marker via orthology, IEA based on Hmgb1 (Rno)
- ser-2 (G-protein coupled receptors family 1 profile domain-containing protein;Tyramine receptor Ser-2): marker via orthology, IEA based on Htr1a (Rno)
- ace-1 (Acetylcholinesterase 1): implicated via orthology, IEA based on ACHE (Hsa)
- ced-9 (Apoptosis regulator ced-9): marker via orthology, IEA based on Bcl2 (Rno)
- akt-1 (Serine/threonine-protein kinase akt-1): marker via orthology, IEA based on Akt1 (Rno)
- akt-2 (Serine/threonine-protein kinase akt-2): marker via orthology, IEA based on Akt1 (Rno)

Disease: subacute delirium
A disorder characterized by CONFUSION; inattentiveness; disorientation; ILLUSIONS; HALLUCINATIONS; agitation; and in some instances autonomic nervous system overactivity. It may result from toxic/metabolic conditions or structural brain lesions. (From Adams et al., Principles of Neurology, 6th ed, pp411-2)
Identifier: DOID:8645
Synonyms: delirium; Delirium of Mixed Origin; Mixed Origin Delirium; mixed origin deliriums; subacute deliriums
Parent terms: is a cognitive disorder; is a substance-induced psychosis; is a Confusion
